myosin II heavy chain binding
Homo sapiens, Gene Ontology annotations

Binding to a heavy chain of a myosin II complex.

Identifier: GO:0032038
Parent terms: is a myosin heavy chain binding; is a myosin II binding
Child terms with annotated genes: myosin II head/neck binding (1)
Aspect: molecular function
Evidence codes: NAS non-traceable author statement

Genes annotated directly (2):
- MYL4 (myosin light chain 4): enables, NAS PMID:16675844
- MYL3 (myosin light chain 3): enables, NAS PMID:16675844

Further genes annotated to more specific terms (1):
LIMCH1
